Phenotype: Autoamputation of foot
Species: Homo sapiens
Database: Human Phenotype Ontology gene annotations
Description: The spontaneous detachment of a foot from the body due to long standing pathology.
Identifier: HP:0001868
Parent terms: is a Autoamputation; is a Abnormal foot morphology

Genes with this phenotype in their diseases (2):
- SPTLC1 (serine palmitoyltransferase long chain base subunit 1): neuropathy, hereditary sensory and autonomic, type 1A (OMIM:162400)
- RAB7A (RAB7A, member RAS oncogene family): Charcot-Marie-Tooth disease type 2B (OMIM:600882)
